Pathway: IL9
Species: Rattus norvegicus
Database: NetPath, Enrichment Map gene sets
Note: members projected from human orthologs

Genes (7):
- Stat6 (signal transducer and activator of transcription 6)
- Stat5b (signal transducer and activator of transcription 5B)
- Kat5 (lysine acetyltransferase 5)
- Mapk3 (mitogen activated protein kinase 3)
- Il9r (interleukin 9 receptor)
- Mapk1 (mitogen activated protein kinase 1)
- Stat5a (signal transducer and activator of transcription 5A)
